# ABalaaaalar

Organism: Caenorhabditis elegans
Source: Alliance of Genome Resources curated wild-type expression

embryonic cell

Genes expressed here (2):
- egl-18 (Putative transcription factor egl-18): (Nematoda Life Stage, in situ reporter) PMID:11532911
- elt-6 (Transcription factor elt-6): (Nematoda Life Stage, in situ reporter) PMID:11532911

Identifier: WBbt:0005995
Parent terms: is a apoptotic cell; is a embryonic cell
